Organism: Homo sapiens
Source: Harmonizome dataset GeneSigDB Published Gene Signatures
Set type: PubMedID
Association: gene-PubMedID associations by PubMedID of publication reporting gene signature
Measurement: association by data aggregation

Genes (46):
TCF12, ENTR1, NSMAF, FKBP5, MRPL33, PRMT3, ANKMY2, BABAM2, MRPL3, GRSF1, CDKN1B, MAN2B1, SRM, MEIS1, ABHD4, SIRT7, RUVBL1, HOXA5, WDR46, NLE1, DFFB, FAM89B, EIF2B1, DALRD3, FNBP1,
SLC25A32, MAFG, BID, HK2, MRPS30, ATG12, SLC12A7, DAD1, SLC12A9, BCAT1, RABGGTB, ELF1, FAIM, ATP6V1B2, HOXA9, PGD, COQ2, SRPRB, BZW2, MRPS34, ZNF593

Gene list: 18977325-Figure5e
Study: PMID:18977325
Link: http://genesigdb.org/genesigdb/signaturedetail.jsp?signatureId=18977325-Figure5e
